Organism: Homo sapiens
Source: Harmonizome dataset WikiPathways Pathways 2024
Set type: pathway
Association: protein-pathway associations from curated pathways
Measurement: association by literature curation

Genes (15):
- FFAR1 (free fatty acid receptor 1)
- GNA11 (G protein subunit alpha 11)
- ITPR3 (inositol 1,4,5-trisphosphate receptor type 3)
- PKD1 (polycystin 1, transient receptor potential channel interacting)
- PLCB1 (phospholipase C beta 1)
- PLCB2 (phospholipase C beta 2)
- PLCB3 (phospholipase C beta 3)
- PLCD1 (phospholipase C delta 1)
- PLCD3 (phospholipase C delta 3)
- PLCE1 (phospholipase C epsilon 1)
- PLCG1 (phospholipase C gamma 1)
- PLCG2 (phospholipase C gamma 2)
- PLCH1 (phospholipase C eta 1)
- PLCL1 (phospholipase C like 1 (inactive))
- PLCZ1 (phospholipase C zeta 1)

Set: GPR40 pathway
Link: https://www.wikipathways.org/pathways/WP3958.html
